endocardial cushion cell development
Rattus norvegicus, Gene Ontology annotations

The process whose specific outcome is the progression of an endocardial cushion cell over time, from its formation to the mature state.

Identifier: GO:0061444
Parent terms: is a cardiac cell development; part of endocardial cushion cell differentiation
Aspect: biological process
Evidence codes: ISO sequence orthology

Genes annotated directly (1):
- Jag1 (jagged canonical Notch ligand 1): involved in, ISO
